DNM1L (Homo sapiens): relations recorded in curated interaction databases

DNM1L interacts with AASDHPPT (BioGRID) [PMID 35831314]; ABCE1 (IntAct/BioGRID) [PMID 29128334]; ACIN1 (IntAct/BioGRID) [PMID 29128334]; ACLY (IntAct/BioGRID) [PMID 29128334]; ACTC1 (BioGRID) [PMID 30890647]; ACTN1 (IntAct/BioGRID) [PMID 29128334]; ACTN4 (IntAct/BioGRID) [PMID 29128334]; ACTR1A (IntAct/BioGRID) [PMID 29128334]; AHCY (IntAct/BioGRID) [PMID 29128334]; AHSA1 (IntAct/BioGRID) [PMID 29128334]; AIFM1 (IntAct/BioGRID) [PMID 29568061]; AKAP1 (BioGRID) [PMID 34079125]; AKT1 (BioGRID) [PMID 34965427]; ALDOA (IntAct/BioGRID) [PMID 29128334]; APEH (BioGRID) [PMID 22863883]; APEX1 (BioGRID) [PMID 28986522]; ARF1 (IntAct/BioGRID) [PMID 29128334]; ARFIP1 (BioGRID) [PMID 22863883]; ARL10 (BioGRID) [PMID 35844135]; ATAD3A (IntAct) [PMID 30914652]; ATG2A (IntAct) [PMID 31412244]; ATIC (BioGRID) [PMID 26344197]; ATP5F1C (IntAct) [PMID 30914652]; ATP5MF (IntAct) [PMID 30914652]; ATP5MG (IntAct) [PMID 30914652].
DNM1L interacts with ATP5PB (IntAct) [PMID 30914652]; ATP5PD (IntAct) [PMID 30914652]; ATP6V1C1 (BioGRID) [PMID 22863883]; ATXN3 (BioGRID) [PMID 29111377]; BAP1 (BioGRID) [PMID 35446349]; BCKDK (IntAct) [PMID 30914652]; BCL2L1 (IntAct/DIP) [PMID 18250306, 23792689]; BCL7C (IntAct) [PMID 30914652]; BIRC3 (BioGRID) [PMID 30948266]; BRD4 (BioGRID) [PMID 32416067]; BUB3 (IntAct/BioGRID) [PMID 29128334]; C1QBP (IntAct) [PMID 30914652]; CA14 (IntAct/BioGRID) [PMID 28514442]; CALCOCO2 (BioGRID) [PMID 33545068]; CALM1 (IntAct/BioGRID) [PMID 29128334]; CALM2 (IntAct/BioGRID) [PMID 29128334]; CALM3 (IntAct/BioGRID) [PMID 29128334]; CAPRIN1 (IntAct/BioGRID) [PMID 29128334]; CARS1 (BioGRID) [PMID 22863883]; CCND1 (BioGRID) [PMID 21654808]; CCNF (BioGRID) [PMID 36114006]; CCT2 (IntAct/BioGRID) [PMID 29128334]; CCT7 (IntAct/BioGRID) [PMID 29128334]; CCT8 (IntAct/BioGRID) [PMID 29128334]; CDC37 (IntAct/BioGRID) [PMID 29128334].
DNM1L interacts with CDC5L (IntAct/BioGRID) [PMID 20467437]; CDCA5 (IntAct/BioGRID) [PMID 26496610]; CDK1 (IntAct/BioGRID) [PMID 29128334]; CENPM (BioGRID) [PMID 33961781]; CFTR (IntAct) [PMID 36012204]; CHMP4C (BioGRID) [PMID 33961781]; CKB (IntAct/BioGRID) [PMID 29128334]; CKMT1A (IntAct/BioGRID) [PMID 29128334, 30914652]; CKMT1B (IntAct/BioGRID) [PMID 29128334, 30914652]; CLEC14A (BioGRID) [PMID 23979707]; COPS5 (IntAct/BioGRID) [PMID 21145461, 31950832]; COX14 (IntAct/BioGRID) [PMID 29568061]; CPNE2 (IntAct/BioGRID) [PMID 28514442, 33961781]; CUL4A (BioGRID) [PMID 32235678]; CYB5B (BioGRID) [PMID 33961781]; DARS1 (IntAct/BioGRID) [PMID 29128334, 35831314]; DBN1 (IntAct/BioGRID) [PMID 29128334]; DBT (IntAct) [PMID 30914652]; DCD (IntAct/BioGRID) [PMID 29128334]; DCTN2 (IntAct/BioGRID) [PMID 29128334]; DDX19B (BioGRID) [PMID 32877691]; DDX21 (IntAct/BioGRID) [PMID 29128334]; DDX39B (IntAct/BioGRID) [PMID 29128334]; DGUOK (IntAct/BioGRID) [PMID 26186194, 28514442]; DIABLO (IntAct) [PMID 21274005].
DNM1L interacts with DLST (IntAct) [PMID 30914652]; DNAAF2 (IntAct/BioGRID) [PMID 26186194, 28514442, 33961781]; DNAJA1 (IntAct/BioGRID) [PMID 29128334]; DNAJA3 (IntAct) [PMID 30914652]; DNAJB1 (BioGRID) [PMID 35831314]; DNAJC7 (BioGRID) [PMID 35831314]; DPPA5 (BioGRID) [PMID 33961781]; DUSP23 (IntAct/BioGRID) [PMID 28514442, 33961781]; DYNC1H1 (IntAct/BioGRID) [PMID 29128334]; EDEM1 (BioGRID) [PMID 32423001]; EEF1B2 (IntAct/BioGRID) [PMID 29128334]; EEF1D (IntAct/BioGRID) [PMID 29128334]; EEF1G (IntAct/BioGRID) [PMID 29128334]; EEF2 (IntAct/BioGRID) [PMID 29128334]; EFNA4 (BioGRID) [PMID 33961781]; EGFR (BioGRID) [PMID 24797263]; EIF2S1 (IntAct/BioGRID) [PMID 29128334]; EIF2S3B (IntAct) [PMID 29128334]; EIF3A (IntAct/BioGRID) [PMID 29128334]; EIF3B (IntAct/BioGRID) [PMID 29128334]; EIF3D (IntAct/BioGRID) [PMID 29128334]; EIF3F (IntAct/BioGRID) [PMID 29128334]; EIF4A3 (IntAct/BioGRID) [PMID 29128334]; EIF5A (IntAct/BioGRID) [PMID 29128334]; ERCC8 (BioGRID) [PMID 29262528].
DNM1L interacts with ERH (IntAct/BioGRID) [PMID 29128334]; ESR1 (IntAct) [PMID 21217774]; EXD2 (BioGRID) [PMID 32877691]; EZR (IntAct/BioGRID) [PMID 29128334]; FAM133A (BioGRID) [PMID 33961781]; FASN (IntAct/BioGRID) [PMID 29128334]; FBXW7 (BioGRID) [PMID 33658012]; FGL1 (IntAct/BioGRID) [PMID 26186194, 28514442, 33961781]; FHIP2B (IntAct/BioGRID) [PMID 34882091]; FIBP (BioGRID) [PMID 33961781]; FIS1 (IntAct/BioGRID/HPRD) [PMID 12861026, 29464060, 32877691]; FKBP8 (BioGRID) [PMID 32877691]; FZR1 (BioGRID) [PMID 21325626]; GABRR1 (BioGRID) [PMID 16999686]; GANAB (IntAct/BioGRID) [PMID 29128334]; GARS1 (IntAct) [PMID 29128334]; GFAP (IntAct/BioGRID) [PMID 29128334]; GPM6A (BioGRID) [PMID 33961781]; GSK3B (BioGRID/HPRD) [PMID 9731200, 35831314]; GYPA (BioGRID) [PMID 33961781]; H2AC4 (IntAct/BioGRID) [PMID 29128334]; H2AC8 (IntAct/BioGRID) [PMID 29128334]; HADHB (IntAct) [PMID 30914652]; HAX1 (IntAct/BioGRID) [PMID 26186194, 28514442, 33961781]; HNRNPA1L2 (IntAct/BioGRID) [PMID 29128334].
DNM1L interacts with HNRNPAB (IntAct/BioGRID) [PMID 29128334]; HNRNPDL (IntAct/BioGRID) [PMID 29128334]; HNRNPH3 (IntAct/BioGRID) [PMID 29128334]; HPRT1 (IntAct/BioGRID) [PMID 29128334]; HRAS (IntAct) [PMID 30194290]; HSD17B10 (IntAct/BioGRID) [PMID 29128334]; HSD3B7 (BioGRID) [PMID 34079125]; HSP90AA4P (IntAct) [PMID 29128334]; HSP90AA5P (IntAct) [PMID 29128334]; HSP90AB3P (IntAct) [PMID 29128334]; HSP90B1 (IntAct/BioGRID) [PMID 29128334]; HSPA1L (IntAct) [PMID 30914652]; HSPA2 (IntAct) [PMID 30914652]; HSPA4 (IntAct/BioGRID) [PMID 29128334]; HSPA9 (IntAct) [PMID 30914652]; HSPD1 (IntAct) [PMID 21274005]; HSPH1 (IntAct/BioGRID) [PMID 29128334]; ILF2 (IntAct/BioGRID) [PMID 29128334]; IMPDH2 (IntAct/BioGRID) [PMID 29128334]; IQGAP1 (IntAct/BioGRID) [PMID 29128334]; ITPA (BioGRID) [PMID 35831314]; JMJD6 (BioGRID) [PMID 22863883]; JTB (BioGRID) [PMID 33961781]; KCTD12 (IntAct/BioGRID) [PMID 29128334]; KPNB1 (IntAct/BioGRID) [PMID 29128334].
DNM1L interacts with KRAS (IntAct) [PMID 30194290]; LARS1 (IntAct/BioGRID) [PMID 29128334]; LDHA (IntAct/BioGRID) [PMID 29128334]; LDHB (IntAct/BioGRID) [PMID 29128334]; LLGL2 (IntAct/BioGRID) [PMID 26496610]; LRRC49 (BioGRID) [PMID 32877691]; LRRK2 (IntAct/BioGRID) [PMID 22228096, 22639965, 23813973, 24282027, 29541021]; MAGEA1 (IntAct/DIP/BioGRID) [PMID 18330356]; MAGEA3 (IntAct/DIP/BioGRID) [PMID 18330356]; MAGEB6 (IntAct) [PMID 32814053]; MAP1LC3B (BioGRID) [PMID 33545068]; MAP3K10 (HPRD) [PMID 9742220]; MAPK1 (IntAct/BioGRID) [PMID 30914652, 34965427]; MAPK3 (BioGRID) [PMID 34965427]; MAPT (IntAct) [PMID 35063084]; MARCHF5 (BioGRID) [PMID 16874301, 16936636, 32877691, 34870686]; MAT2A (IntAct/BioGRID) [PMID 29128334, 35831314]; MAVS (BioGRID) [PMID 32877691]; MDH2 (IntAct/BioGRID) [PMID 29128334]; MDP1 (BioGRID) [PMID 28675297]; MFF (IntAct/BioGRID) [PMID 23530241, 26358295, 29464060, 32877691]; MFN2 (BioGRID) [PMID 32877691]; MGST3 (IntAct/BioGRID) [PMID 29568061]; MIEF1 (IntAct/BioGRID) [PMID 21701560, 29464060, 30629163]; MIEF2 (IntAct/BioGRID) [PMID 21508961, 23530241, 29464060, 29899447].
DNM1L interacts with MPC2 (IntAct) [PMID 32814053]; MTCH1 (BioGRID) [PMID 32877691]; MTCH2 (BioGRID) [PMID 32877691]; MTHFD1 (IntAct/BioGRID) [PMID 29128334]; MTMR14 (BioGRID) [PMID 33961781]; MTX2 (BioGRID) [PMID 32877691]; MUL1 (BioGRID) [PMID 19407830]; MYH11 (IntAct/BioGRID) [PMID 29128334]; MYL12A (IntAct/BioGRID) [PMID 29128334]; NAA40 (BioGRID) [PMID 33916271]; NACA (IntAct/BioGRID) [PMID 29128334, 35271311]; NAP1L1 (IntAct/BioGRID) [PMID 29128334]; NBR1 (BioGRID) [PMID 33545068]; NHLRC2 (BioGRID) [PMID 31594818]; NIBAN2 (BioGRID) [PMID 22863883]; NME1 (IntAct/BioGRID) [PMID 29128334]; NR2C2 (BioGRID) [PMID 30463901]; NRAS (IntAct/BioGRID) [PMID 30194290]; NTNG1 (BioGRID) [PMID 33961781]; NTRK1 (BioGRID) [PMID 25921289]; NUFIP1 (IntAct/BioGRID) [PMID 26186194, 28514442, 33961781]; NUP155 (BioGRID) [PMID 34079125]; OCIAD1 (BioGRID) [PMID 32877691]; OPRD1 (BioGRID) [PMID 28388416]; OPTN (BioGRID) [PMID 31723608].
DNM1L interacts with OTUD6A (BioGRID) [PMID 33070427]; OTULIN (BioGRID) [PMID 37589075]; PABPC1 (IntAct/BioGRID) [PMID 29128334]; PAICS (IntAct/BioGRID) [PMID 29128334]; PARK7 (IntAct/BioGRID) [PMID 29128334]; PARP1 (BioGRID) [PMID 35013556]; PCMT1 (IntAct/BioGRID) [PMID 29128334]; PDHB (IntAct/BioGRID) [PMID 29128334]; PDIA6 (IntAct/BioGRID) [PMID 29128334]; PEX14 (IntAct/BioGRID) [PMID 21525035, 34079125]; PEX3 (BioGRID) [PMID 34079125]; PFDN2 (IntAct/BioGRID) [PMID 29128334]; PFN1 (IntAct/BioGRID) [PMID 29128334]; PGAM1 (IntAct/BioGRID) [PMID 29128334]; PGAM5 (IntAct) [PMID 22265414]; PINK1 (BioGRID) [PMID 25591737]; PKM (IntAct) [PMID 30914652]; PLEKHA4 (BioGRID) [PMID 31091453]; PLGRKT (IntAct/BioGRID) [PMID 29568061]; PLS3 (IntAct/BioGRID) [PMID 29128334]; PNN (IntAct/BioGRID) [PMID 29128334]; POLR2E (IntAct) [PMID 30914652]; POTEKP (IntAct) [PMID 29128334]; PPIA (IntAct/BioGRID) [PMID 26496610, 29128334]; PPP2CA (IntAct) [PMID 30914652].
DNM1L interacts with PPT1 (BioGRID) [PMID 26217791]; PRDX2 (IntAct/BioGRID) [PMID 29128334]; PRDX3 (IntAct) [PMID 30914652]; PRDX6 (IntAct/BioGRID) [PMID 29128334]; PRKAR2A (BioGRID) [PMID 35831314]; PRKN (BioGRID) [PMID 21292769, 30629163, 35256949, 35509820]; PRMT1 (IntAct/BioGRID) [PMID 29128334]; PRNP (BioGRID) [PMID 36543142]; PSMA4 (IntAct/BioGRID) [PMID 29128334]; PSMC1 (IntAct/BioGRID) [PMID 29128334]; PSMC2 (IntAct/BioGRID) [PMID 29128334]; PSMC3 (IntAct/BioGRID) [PMID 29128334]; PSMC4 (IntAct/BioGRID) [PMID 29128334]; PSMC5 (IntAct/BioGRID) [PMID 29128334]; PSMC6 (IntAct/BioGRID) [PMID 29128334]; PSMD2 (IntAct/BioGRID) [PMID 29128334]; PSMG3 (BioGRID) [PMID 22863883]; PTBP1 (IntAct/BioGRID) [PMID 29128334]; PTCD3 (IntAct) [PMID 30914652]; PTPN1 (BioGRID) [PMID 32877691]; PTRH2 (BioGRID) [PMID 29568061]; PXMP2 (BioGRID) [PMID 34079125]; RAB11A (BioGRID) [PMID 37232246]; RAB14 (BioGRID) [PMID 35831314]; RAB25 (BioGRID) [PMID 37232246].
DNM1L interacts with RAB32 (BioGRID) [PMID 31519766]; RAB3B (BioGRID) [PMID 34079125]; RAB4A (BioGRID) [PMID 34079125]; RAB5A (BioGRID) [PMID 34079125]; RAB9A (BioGRID) [PMID 34079125]; RANBP1 (IntAct/BioGRID) [PMID 29128334]; RARS1 (IntAct/BioGRID) [PMID 29128334]; RBBP4 (IntAct/BioGRID) [PMID 29128334]; RBM8A (IntAct/BioGRID) [PMID 29128334]; RBMXL2 (IntAct/BioGRID) [PMID 29128334]; RCC1 (IntAct/BioGRID) [PMID 29128334]; RHOD (BioGRID) [PMID 31871319]; RHOT2 (BioGRID) [PMID 32877691]; RMDN3 (BioGRID) [PMID 32877691]; RNPS1 (IntAct/BioGRID) [PMID 29128334]; RPA3 (IntAct/BioGRID) [PMID 29128334]; RPL12 (IntAct/BioGRID) [PMID 29128334]; RPL27 (IntAct/BioGRID) [PMID 29128334]; RPL28 (IntAct/BioGRID) [PMID 29128334]; RPL30 (IntAct/BioGRID) [PMID 29128334]; RRM1 (BioGRID) [PMID 35831314]; RRM2 (IntAct/DIP/BioGRID) [PMID 18330356]; RTRAF (IntAct/BioGRID) [PMID 29128334]; RUVBL1 (IntAct/BioGRID) [PMID 29128334]; RUVBL2 (IntAct/BioGRID) [PMID 29128334].
DNM1L interacts with SAE1 (IntAct/BioGRID) [PMID 29128334]; SAFB (IntAct/BioGRID) [PMID 29128334]; SAMM50 (IntAct/BioGRID) [PMID 27059175, 32877691]; SAP18 (IntAct/BioGRID) [PMID 29128334]; SAR1A (BioGRID) [PMID 35844135]; SAR1B (BioGRID) [PMID 35844135]; SCG3 (IntAct/DIP/BioGRID) [PMID 18330356]; SCRIB (IntAct) [PMID 24550280]; SEC24A (BioGRID) [PMID 22863883]; SENP3 (BioGRID) [PMID 23524851]; SERBP1 (IntAct/BioGRID) [PMID 29128334, 33961781]; SERPINB2 (BioGRID) [PMID 35831314]; SF3B6 (IntAct/BioGRID) [PMID 29128334]; SFN (IntAct/BioGRID) [PMID 36931259]; SFXN1 (IntAct/BioGRID) [PMID 29568061]; SH3GL1 (IntAct/DIP/BioGRID) [PMID 18330356]; SH3GLB2 (BioGRID) [PMID 32877691]; SIRT3 (IntAct/HPRD) [PMID 16169070]; SKP1 (IntAct/BioGRID) [PMID 29128334]; SLC25A46 (BioGRID) [PMID 32877691]; SLC25A5 (IntAct) [PMID 30914652]; SNRPGP15 (IntAct) [PMID 29128334]; SNW1 (IntAct/BioGRID) [PMID 20467437]; SOD1 (IntAct/BioGRID) [PMID 29128334]; SOX2 (IntAct/BioGRID) [PMID 23667531].
DNM1L interacts with SQSTM1 (BioGRID) [PMID 33545068]; SSB (IntAct/BioGRID) [PMID 22863883, 29128334]; STIP1 (IntAct/BioGRID) [PMID 29128334, 33239621]; SUB1 (IntAct/BioGRID) [PMID 29128334]; SUMO2 (IntAct/BioGRID) [PMID 23524851, 29128334, 32786267]; SYVN1 (BioGRID) [PMID 36193086]; TAGLN2 (IntAct/BioGRID) [PMID 29128334]; TBC1D15 (BioGRID) [PMID 22863883]; TES (BioGRID) [PMID 26344197]; TFAM (IntAct) [PMID 30914652]; TGM1 (BioGRID) [PMID 33961781]; TGM2 (IntAct) [PMID 32814053]; THADA (BioGRID) [PMID 32877691]; TIMM13 (IntAct/BioGRID) [PMID 29128334]; TIPARP (BioGRID) [PMID 35439318]; TKT (IntAct/BioGRID) [PMID 29128334]; TLN1 (IntAct/BioGRID) [PMID 29128334]; TMEM11 (IntAct) [PMID 21274005]; TMEM183A (BioGRID) [PMID 33961781]; TMEM276 (BioGRID) [PMID 22863883]; TMEM9 (BioGRID) [PMID 33961781]; TOMM20 (IntAct/BioGRID) [PMID 29568061]; TOMM22 (IntAct/BioGRID) [PMID 29568061]; TP53 (IntAct) [PMID 34591642]; TPI1 (IntAct/BioGRID) [PMID 29128334].
DNM1L interacts with TPM1 (IntAct/BioGRID) [PMID 29128334]; TPM3 (IntAct) [PMID 29128334]; TRAF2 (BioGRID) [PMID 32877691]; TREML2 (BioGRID) [PMID 33961781]; TRIM28 (IntAct/BioGRID) [PMID 29128334]; TRIM67 (BioGRID) [PMID 36215168]; TXN (IntAct/BioGRID) [PMID 29128334]; UBA1 (IntAct/BioGRID) [PMID 29128334]; UBE2H (IntAct) [PMID 19549727]; UBE2L3 (IntAct/BioGRID) [PMID 29128334]; UNK (BioGRID) [PMID 25737280]; UQCRC2 (IntAct) [PMID 30914652]; USP15 (BioGRID) [PMID 29299163]; USP19 (BioGRID) [PMID 33978709]; VCP (IntAct/BioGRID) [PMID 29128334, 35562734]; VDAC2 (IntAct) [PMID 30914652]; VIM (HPRD) [PMID 15383276]; VPS26A (BioGRID) [PMID 22863883]; VPS35 (BioGRID) [PMID 26618722]; WDR5 (IntAct/BioGRID) [PMID 26496610, 35831314]; WIF1 (BioGRID) [PMID 33961781]; WWOX (BioGRID) [PMID 30619736]; XRCC5 (IntAct/BioGRID) [PMID 29128334]; XRCC6 (IntAct/BioGRID) [PMID 29128334]; YWHAB (IntAct/BioGRID) [PMID 29128334, 36931259].
DNM1L interacts with YWHAE (IntAct/BioGRID) [PMID 29128334, 36931259]; YWHAG (IntAct/BioGRID) [PMID 36931259]; YWHAH (IntAct/BioGRID) [PMID 36931259]; YWHAQ (IntAct/BioGRID) [PMID 29128334, 36931259]; YWHAZ (IntAct/BioGRID) [PMID 29128334, 36931259]; ZBTB24 (BioGRID) [PMID 19074440]; ZBTB7A (BioGRID) [PMID 26446488]; ZFPL1 (BioGRID) [PMID 34079125]; ZFTRAF1 (BioGRID) [PMID 22863883]; ZNHIT1 (IntAct) [PMID 32814053]; ZRANB1 (BioGRID) [PMID 35944360].
DNM1L is in a complex with CASP10 (CORUM) [PMID 27799292]; FADD (CORUM) [PMID 27799292]; FIS1 (CORUM) [PMID 12861026]; GSK3B (CORUM) [PMID 25920809]; GSKIP (CORUM) [PMID 25920809]; PRKAR2A (CORUM) [PMID 25920809].